Phage-1 iModulon
Pseudomonas putida KT2440, iModulonDB, dataset precise321

Function: Phage related
Category: Phage
Method: independent component analysis of an RNA expression compendium
Expression variance explained: 0.57%

Member genes:
- PP_2506: conserved membrane protein of unknown function [Function unknown]
- dapA-II (PP_2639): 4-hydroxy-tetrahydrodipicolinate synthase [Amino acid transport and metabolism]
- PP_3522: conserved protein of unknown function [Translation, ribosomal structure and biogenesis]
- PP_3854: Lysozyme [Carbohydrate transport and metabolism]
- PP_3855: conserved protein of unknown function
- PP_3856: conserved protein of unknown function
- PP_3859: conserved protein of unknown function [Function unknown]
- PP_3860: Phage FluMu protein gp47 [Function unknown]
- PP_3861: Phage FluMu protein gp46 [Function unknown]
- PP_3862: putative Phage assembly protein [Function unknown]
- PP_3863: putative Phage tail protein [Function unknown]
- PP_5640: conserved protein of unknown function
- PP_3866: conserved protein of unknown function [Function unknown]
- PP_3869: putative Phage sheath protein [Cell motility]
- PP_3870: Phage FluMu protein gp38 [Function unknown]
- PP_3871: conserved protein of unknown function
- PP_3873: conserved protein of unknown function
- PP_3874: conserved protein of unknown function [Function unknown]
- PP_3875: conserved protein of unknown function
- PP_3876: conserved protein of unknown function
- PP_3877: conserved protein of unknown function [Function unknown]
- PP_3878: putative Phage minor capsid protein C [Post-translational modification, protein turnover, and chaperones]
- PP_3879: Phage portal protein, HK97 family [Function unknown]
- PP_3880: conserved exported protein of unknown function
- PP_3881: putative Phage terminase, large subunit [Transcription]
- PP_3882: putative Phage terminase, small subunit [Replication, recombination and repair]
- PP_3883: putative Phage holin [Defense mechanisms]
- PP_3901: conserved protein of unknown function [Function unknown]
- PP_3915: conserved protein of unknown function
